Organism: Caenorhabditis elegans
Source: Alliance of Genome Resources disease annotations
Evidence codes: IEA electronic annotation

Associated genes (26):
- ced-9 (Apoptosis regulator ced-9): marker via orthology, IEA based on Bcl2 (Rno) | implicated via orthology, IEA based on Bcl2 (Rno), Bcl2l1 (Rno)
- lbp-9 (Cytosolic fatty-acid binding proteins domain-containing protein;Fatty acid-binding protein homolog 9): marker via orthology, IEA based on Fabp4 (Rno)
- F53E2.2 (Actin-depolymerizing factor 1): marker via orthology, IEA based on Cfl1 (Rno)
- ced-3 (Cell death protein 3 subunit p17): marker via orthology, IEA based on Casp3 (Rno)
- akt-2 (Serine/threonine-protein kinase akt-2): implicated via orthology, IEA based on Akt1 (Rno)
- srp-2 (Serpin domain-containing protein): implicated via orthology, IEA based on Agt (Rno)
- akt-1 (Serine/threonine-protein kinase akt-1): implicated via orthology, IEA based on Akt1 (Rno)
- lbp-6 (Fatty acid-binding protein homolog 6): marker via orthology, IEA based on Fabp4 (Rno)
- egl-4 (cGMP-dependent protein kinase;cGMP-dependent protein kinase egl-4): marker via orthology, IEA based on Prkg1 (Rno)
- srp-7 (Serpin domain-containing protein): implicated via orthology, IEA based on Agt (Rno)
- lbp-7 (Fatty acid-binding protein homolog 7): marker via orthology, IEA based on Fabp4 (Rno)
- lbp-8 (Fatty acid-binding protein homolog 8): marker via orthology, IEA based on Fabp4 (Rno)
- lbp-5 (Fatty acid-binding protein homolog 5): marker via orthology, IEA based on Fabp4 (Rno)
- dlc-1 (Dynein light chain 1, cytoplasmic): implicated via orthology, IEA based on Dynll1 (Rno)
- let-756 (Protein let-756): implicated via orthology, IEA based on FGF2 (Hsa)
- cyd-1 (G1/S-specific cyclin-D): marker via orthology, IEA based on Ccnd1 (Rno), Ccnd2 (Rno)
- ver-3 (Tyrosine-protein kinase receptor ver-3): marker via orthology, IEA based on Kdr (Rno)
- W01C8.5 (DM13 domain-containing protein): marker via orthology, IEA based on THBD (Hsa)
- srp-6 (Serpin domain-containing protein): implicated via orthology, IEA based on Agt (Rno)
- grk-2 (G protein-coupled receptor kinase 2): implicated via orthology, IEA based on Grk2 (Rno)
- ver-1 (Protein ver-1): marker via orthology, IEA based on Kdr (Rno)
- hda-4 (Histone deacetylase 4): marker via orthology, IEA based on HDAC4 (Hsa)
- sir-2.1 (NAD-dependent protein deacetylase sir-2.1): marker via orthology, IEA based on Sirt1 (Rno)
- srp-8 (Serpin domain-containing protein): implicated via orthology, IEA based on Agt (Rno)
- ver-4 (Tyrosine-protein kinase receptor ver-4): marker via orthology, IEA based on Kdr (Rno)
- hda-2 (Putative histone deacetylase 2): marker via orthology, IEA based on Hdac3 (Rno)

Further genes annotated to more specific terms (2):
- daf-4 (Cell surface receptor daf-4;Serine/threonine-protein kinase receptor;receptor protein serine/threonine kinase)
- ensh-1 (Fibrinogen C-terminal domain-containing protein)

Disease: impotence
A sexual dysfunction that is characterized by persistent or recurrent inability to achieve or to maintain an erection during sexual activity.
Identifier: DOID:1875
Synonyms: erectile dysfunction; male impotence; male sexual impotence; sexual impotence
Parent terms: is a sexual dysfunction
Child terms with annotated genes: vasculogenic impotence (2)
